Effector T(Teff) cell, Undefined
Homo sapiens, CellMarker 2.0

Cell Ontology: CL:0000911
Papers: CD19 CAR T cell product and disease attributes predict leukemia remission durability. The Journal of clinical investigation 2019 (PMID 30860496)
Tissue: Undefined
Condition: normal

Marker genes (4):
- CD14 (CD14 molecule): experiment (PMID 30860496)
- CD3: experiment (PMID 30860496)
- CD4 (CD4 molecule): experiment (PMID 30860496)
- CD8α: experiment (PMID 30860496)
